mRNA export from nucleus in response to heat stress
Bos taurus, Gene Ontology annotations

The directed movement of mRNA from the nucleus to the cytoplasm during a heat stimulus, a temperature stimulus above the optimal temperature for the organism; in particular, a process that enables an organism withstand exposure to temperatures that would otherwise lethally impair poly(A)+ mRNA-nucleus export.

Identifier: GO:0031990
Synonyms: mRNA export from cell nucleus during heat stress
Parent terms: is a mRNA export from nucleus; is a cellular response to heat; is a response to nitrogen compound
Aspect: biological process
Evidence codes: IBA biological aspect of ancestor; IEA electronic annotation

Genes annotated directly (2):
- NUP160 (nucleoporin 160): involved in, IBA
- TPR (translocated promoter region, nuclear basket protein): involved in, IEA
